Organism: Rattus norvegicus
Source: miEAA, miRTarBase mature

microRNAs (1):
- rno-miR-187-3p

microRNA set: Kcnk10
